microRNA set: positive regulation of muscle tissue development (GO:1901863)
Species: Mus musculus
Database: miEAA, GO Annotations indirect mature

microRNAs (9):
- mmu-miR-150-5p
- mmu-miR-185-5p
- mmu-miR-3473a
- mmu-miR-363-5p
- mmu-miR-466f-3p
- mmu-miR-466m-3p
- mmu-miR-466o-3p
- mmu-miR-696
- mmu-miR-882
